Compounds and their targets, DGIdb
Organism: Homo sapiens
Each line gives the genes, then the name.

PTGDR (inhibitor; GuideToPharmacology); TBXA2R (inhibitor; GuideToPharmacology) -> S-5751
PTGDR2 (TTD) -> ADC-3680
PTGDR2 (TTD) -> QAV-680
PTGDR2 (TTD) -> AP-761
PTGDR2 (TdgClinicalTrial) -> CRTH2 RECEPTOR ANTAGONIST
PTGDR2 (agonist; GuideToPharmacology) -> 15(R)-15-METHYL-PGD2
PTGDR2 (agonist; GuideToPharmacology) -> 15(S)-15-METHYL-PGD2
PTGDR2 (agonist; GuideToPharmacology) -> 13,14-DIHYDRO-15-KETO-PGD2
PTGDR2 (agonist; GuideToPharmacology) -> 13,14-DIHYDRO-15-KETO-PGF2α
PTGDR2 (agonist; GuideToPharmacology); PTGDR (agonist; GuideToPharmacology) -> δ12-PGJ2
PTGDR2 (agonist; GuideToPharmacology); PTGDR (agonist; GuideToPharmacology) -> 15-DEOXY-δ12,14-PGJ2
PTGDR2 (agonist; GuideToPharmacology); PTGFR (agonist; GuideToPharmacology) -> L-888,607
PTGDR2 (inhibitor; ChEMBL) -> BI-671800
PTGDR2 (inhibitor; ChEMBL) -> RG7185
PTGDR2 (inhibitor; ChEMBL) -> ADC3680
PTGDR2 (inhibitor; ChEMBL); PTGDR (TTD) -> MK-1029
PTGDR2 (inhibitor; ChEMBL, DTC, GuideToPharmacology, TTD); PTGDR (inhibitor; ChEMBL, GuideToPharmacology, TTD) -> VIDUPIPRANT
PTGDR2 (inhibitor; ChEMBL, GuideToPharmacology) -> QAV680
PTGDR2 (inhibitor; ChEMBL, GuideToPharmacology, TTD) -> AZD1981
PTGDR2 (inhibitor; ChEMBL, GuideToPharmacology, TTD) -> ARRY-502
PTGDR2 (inhibitor; ChEMBL, GuideToPharmacology, TTD); PTGDR (TdgClinicalTrial) -> AM-461
PTGDR2 (inhibitor; ChEMBL, GuideToPharmacology, TTD, TdgClinicalTrial) -> TIMAPIPRANT
PTGDR2 (inhibitor; ChEMBL, TTD) -> MK-7246
PTGDR2 (inhibitor; ChEMBL, TTD, TdgClinicalTrial) -> AM-211
PTGDR2 (inhibitor; GuideToPharmacology) -> TM30089
PTGDS (inhibitor; ChEMBL) -> ANTRAFENINE
PTGDS (inhibitor; GuideToPharmacology) -> AT-56
PTGER1 (TTD) -> ECRAPROST
PTGER1 (TdgClinicalTrial); PTGER3 (TdgClinicalTrial); PTGFR (agonist; ChEMBL, GuideToPharmacology, TEND, TdgClinicalTrial) -> BIMATOPROST
PTGER1 (agonist; GuideToPharmacology); PTGDR (agonist; GuideToPharmacology) -> ZK110841
PTGER1 (agonist; GuideToPharmacology); PTGDR (agonist; GuideToPharmacology) -> ZK118182
PTGER1 (inhibitor; ChEMBL) -> ONO-8539
PTGER1 (inhibitor; GuideToPharmacology) -> ONO-8713
PTGER1 (inhibitor; GuideToPharmacology) -> SC-51089
PTGER1 (inhibitor; GuideToPharmacology) -> GW848687X
PTGER1 (inhibitor; GuideToPharmacology) -> MF266-1
PTGER1 (inhibitor; GuideToPharmacology); CYP2D6 (DTC) -> SC-19220
PTGER1 (inhibitor; GuideToPharmacology); PTGER3 (inhibitor; GuideToPharmacology) -> SC-51322
PTGER2 (TTD) -> PMID25772215-Compound-EP20082149552C9
PTGER2 (TTD) -> PMID25772215-Compound-EP2149552diaminopyrimidines
